Compounds and their targets, Probes & Drugs
Organism: Homo sapiens

JWH-314: CNR1 (biochemical pActivity 7.41); CNR2 (biochemical pActivity 7.12)
CB 1/2 dual agonists, Shionogi: CNR1 (biochemical pActivity 7.41); CNR2 (biochemical pActivity 8.36)
JWH-237: CNR1 (biochemical pActivity 7.42); CNR2 (biochemical pActivity 6.97)
S-2 Methanandamide: CNR1 (biochemical pActivity 7.45); CNR2 (biochemical pActivity 7.02)
JWH 018 N-(5-hydroxypentyl) metabolite: CNR1 (biochemical pActivity 7.46)
ARACHIDONOYL GLYCINE: CNR1 (biochemical pActivity 7.47)
PD243758: CNR1 (biochemical pActivity 7.48)
PD019374: CNR1 (biochemical pActivity 7.48); CNR2 (biochemical pActivity 7.48)
PD091352: CNR1 (biochemical pActivity 7.52)
PD163130: CNR1 (biochemical pActivity 7.52); CNR2 (biochemical pActivity 8.55)
JWH 251: CNR1 (biochemical pActivity 7.54); CNR2 (biochemical pActivity 6.84)
Arachidonoyl-2'-Fluoroethylamide: CNR1 (biochemical pActivity 7.57); CNR2 (biochemical pActivity 6.04)
(+)-?8-THC : CNR1 (biochemical pActivity 7.57); CNR2 (cellular pActivity 7.29)
JWH 180: CNR1 (biochemical pActivity 7.58); CNR2 (biochemical pActivity 8.02)
PD091359: CNR1 (biochemical pActivity 7.62)
JWH-311: CNR1 (biochemical pActivity 7.64); CNR2 (biochemical pActivity 7.41)
JWH-252: CNR1 (biochemical pActivity 7.64); CNR2 (biochemical pActivity 7.72)
JWH 016: CNR1 (biochemical pActivity 7.66); CNR2 (biochemical pActivity 7.66)
?8-THCP: CNR1 (biochemical pActivity 7.66); CNR2 (biochemical pActivity 8.54)
JWH 146: CNR1 (biochemical pActivity 7.68); CNR2 (biochemical pActivity 7.21)
JWH 193: CNR1 (biochemical pActivity 7.7)
METHYL ICOSYLPHOSPHONOFLUORIDATE: CNR1 (biochemical pActivity 7.7); MGLL (biochemical pActivity 8.66); FAAH (biochemical pActivity 10.0)
PD089621: CNR1 (biochemical pActivity 7.72; cellular pActivity 8.42)
PD084382: CNR1 (biochemical pActivity 7.73; cellular pActivity 7.73); CNR2 (biochemical pActivity 8.78; cellular pActivity 8.78)
PD091879: CNR1 (biochemical pActivity 7.74; cellular pActivity 7.75)
JWH 176: CNR1 (biochemical pActivity 7.76)
JWH-302: CNR1 (biochemical pActivity 7.77); CNR2 (biochemical pActivity 7.05)
JWH-365: CNR1 (biochemical pActivity 7.77); CNR2 (biochemical pActivity 8.47)
PD019540: CNR1 (biochemical pActivity 7.81)
PD041947: CNR1 (biochemical pActivity 7.82)
PD243796: CNR1 (biochemical pActivity 7.82)
JWH-305: CNR1 (biochemical pActivity 7.82); CNR2 (biochemical pActivity 7.54)
PD092144: CNR1 (biochemical pActivity 7.85; cellular pActivity 7.72); CNR2 (biochemical pActivity 8.89; cellular pActivity 8.83)
PD089179: CNR1 (biochemical pActivity 7.86)
AM10257: CNR1 (biochemical pActivity 7.89); CNR2 (antagonist; biochemical pActivity 10.12)
JWH-204: CNR1 (biochemical pActivity 7.89); CNR2 (biochemical pActivity 7.6)
Carbazole-3-carboxamide analog 1: CNR1 (biochemical pActivity 7.89; cellular pActivity 6.93); CNR2 (cellular pActivity 8.06)
JWH 073: CNR1 (biochemical pActivity 7.89; cellular pActivity 7.89); CNR2 (biochemical pActivity 8.01; cellular pActivity 8.01)
?9-THCP: CNR1 (biochemical pActivity 7.9); CNR2 (biochemical pActivity 8.16)
KM-233: CNR1 (biochemical pActivity 7.91; cellular pActivity 7.91); CNR2 (biochemical pActivity 9.04; cellular pActivity 9.04)
